Defective B3GAT3 causes JDSSDHD
Homo sapiens, Harmonizome dataset Reactome Pathways 2014

Link: http://www.reactome.org/PathwayBrowser/#/R-HSA-3560801
Set type: pathway

Genes (121):
- ABCC5 (ATP binding cassette subfamily C member 5)
- ACAN (aggrecan)
- AGRN (agrin)
- ARSB (arylsulfatase B)
- B3GALT6 (beta-1,3-galactosyltransferase 6)
- B3GAT1 (beta-1,3-glucuronyltransferase 1)
- B3GAT2 (beta-1,3-glucuronyltransferase 2)
- B3GAT3 (beta-1,3-glucuronyltransferase 3)
- B3GNT1
- B3GNT2 (UDP-GlcNAc:betaGal beta-1,3-N-acetylglucosaminyltransferase 2)
- B3GNT3 (UDP-GlcNAc:betaGal beta-1,3-N-acetylglucosaminyltransferase 3)
- B3GNT4 (UDP-GlcNAc:betaGal beta-1,3-N-acetylglucosaminyltransferase 4)
- B3GNT7 (UDP-GlcNAc:betaGal beta-1,3-N-acetylglucosaminyltransferase 7)
- B4GALT1 (beta-1,4-galactosyltransferase 1)
- B4GALT2 (beta-1,4-galactosyltransferase 2)
- B4GALT3 (beta-1,4-galactosyltransferase 3)
- B4GALT4 (beta-1,4-galactosyltransferase 4)
- B4GALT5 (beta-1,4-galactosyltransferase 5)
- B4GALT6 (beta-1,4-galactosyltransferase 6)
- B4GALT7 (beta-1,4-galactosyltransferase 7)
- BCAN (brevican)
- BGN (biglycan)
- CD44 (CD44 molecule (IN blood group))
- CHP1 (calcineurin like EF-hand protein 1)
- CHPF (chondroitin polymerizing factor)
- CHPF2 (chondroitin polymerizing factor 2)
- CHST1 (carbohydrate sulfotransferase 1)
- CHST11 (carbohydrate sulfotransferase 11)
- CHST12 (carbohydrate sulfotransferase 12)
- CHST13 (carbohydrate sulfotransferase 13)
- CHST14 (carbohydrate sulfotransferase 14)
- CHST15 (carbohydrate sulfotransferase 15)
- CHST2 (carbohydrate sulfotransferase 2)
- CHST3 (carbohydrate sulfotransferase 3)
- CHST5 (carbohydrate sulfotransferase 5)
- CHST6 (carbohydrate sulfotransferase 6)
- CHST7 (carbohydrate sulfotransferase 7)
- CHST9 (carbohydrate sulfotransferase 9)
- CHSY1 (chondroitin sulfate synthase 1)
- CHSY3 (chondroitin sulfate synthase 3)
- CSGALNACT1 (chondroitin sulfate N-acetylgalactosaminyltransferase 1)
- CSGALNACT2 (chondroitin sulfate N-acetylgalactosaminyltransferase 2)
- CSPG4 (chondroitin sulfate proteoglycan 4)
- CSPG5 (chondroitin sulfate proteoglycan 5)
- DCN (decorin)
- DSE (dermatan sulfate epimerase)
- DSEL (dermatan sulfate epimerase like)
- EXT1 (exostosin glycosyltransferase 1)
- EXT2 (exostosin glycosyltransferase 2)
- FMOD (fibromodulin)
- GLB1 (galactosidase beta 1)
- GLB1L (galactosidase beta 1 like)
- GLCE (glucuronic acid epimerase)
- GNS (glucosamine (N-acetyl)-6-sulfatase)
- GPC1 (glypican 1)
- GPC2 (glypican 2)
- GPC3 (glypican 3)
- GPC4 (glypican 4)
- GPC5 (glypican 5)
- GPC6 (glypican 6)
- GUSB (glucuronidase beta)
- GXYLT1 (glucoside xylosyltransferase 1)
- GXYLT2 (glucoside xylosyltransferase 2)
- HAS1 (hyaluronan synthase 1)
- HAS2 (hyaluronan synthase 2)
- HAS3 (hyaluronan synthase 3)
- HEXA (hexosaminidase subunit alpha)
- HEXB (hexosaminidase subunit beta)
- HMMR (hyaluronan mediated motility receptor)
- HPSE (heparanase)
- HPSE2 (heparanase 2 (inactive))
- HS2ST1 (heparan sulfate 2-O-sulfotransferase 1)
- HS3ST1 (heparan sulfate-glucosamine 3-sulfotransferase 1)
- HS3ST2 (heparan sulfate-glucosamine 3-sulfotransferase 2)
- HS3ST3A1 (heparan sulfate-glucosamine 3-sulfotransferase 3A1)
- HS3ST3B1 (heparan sulfate-glucosamine 3-sulfotransferase 3B1)
- HS3ST4 (heparan sulfate-glucosamine 3-sulfotransferase 4)
- HS3ST5 (heparan sulfate-glucosamine 3-sulfotransferase 5)
- HS3ST6 (heparan sulfate-glucosamine 3-sulfotransferase 6)
- HS6ST1 (heparan sulfate 6-O-sulfotransferase 1)
- HS6ST2 (heparan sulfate 6-O-sulfotransferase 2)
- HS6ST3 (heparan sulfate 6-O-sulfotransferase 3)
- HSPG2 (heparan sulfate proteoglycan 2)
- HYAL1 (hyaluronidase 1)
- HYAL2 (hyaluronidase 2)
- HYAL3 (hyaluronidase 3)
- IDS (iduronate 2-sulfatase)
- IDUA (alpha-L-iduronidase)
- KERA (keratocan)
- LUM (lumican)
- LYVE1 (lymphatic vessel endothelial hyaluronan receptor 1)
- NAGLU (N-acetyl-alpha-glucosaminidase)
- NCAN (neurocan)
- NDST1 (N-deacetylase and N-sulfotransferase 1)
- NDST2 (N-deacetylase and N-sulfotransferase 2)
- NDST3 (N-deacetylase and N-sulfotransferase 3)
- NDST4 (N-deacetylase and N-sulfotransferase 4)
- OGN (osteoglycin)
- OMD (osteomodulin)
- PAPSS1 (3'-phosphoadenosine 5'-phosphosulfate synthase 1)
- PAPSS2 (3'-phosphoadenosine 5'-phosphosulfate synthase 2)
- PRELP (proline and arginine rich end leucine rich repeat protein)
- SDC1 (syndecan 1)
- SDC2 (syndecan 2)
- SDC3 (syndecan 3)
- SDC4 (syndecan 4)
- SGSH (N-sulfoglucosamine sulfohydrolase)
- SLC26A1 (solute carrier family 26 member 1)
- SLC26A2 (solute carrier family 26 member 2)
- SLC35B2 (solute carrier family 35 member B2)
- SLC35B3 (solute carrier family 35 member B3)
- SLC35D2 (solute carrier family 35 member D2)
- SLC9A1 (solute carrier family 9 member A1)
- ST3GAL1 (ST3 beta-galactoside alpha-2,3-sialyltransferase 1)
- ST3GAL2 (ST3 beta-galactoside alpha-2,3-sialyltransferase 2)
- ST3GAL3 (ST3 beta-galactoside alpha-2,3-sialyltransferase 3)
- ST3GAL4 (ST3 beta-galactoside alpha-2,3-sialyltransferase 4)
- ST3GAL6 (ST3 beta-galactoside alpha-2,3-sialyltransferase 6)
- STAB2 (stabilin 2)
- UST (uronyl 2-sulfotransferase)
- VCAN (versican)
